Gene set: TFs potentially binding GANAB promoter
Species: Homo sapiens
Database: Enrichr library Enrichr Users Contributed Lists 2020
Set type: gene lists contributed by users
Resource: https://maayanlab.cloud/Enrichr

Genes (24):
BRCA1 E2F1 E2F4 E2F6 ELK1 ELK4 FOSL2 FOXO3 HSF1 IRF1 NFATC2 NFIC NFKB1 NFYB NR2C2 NRF1 RELA RFX5 SP1 SP2 STAT1 STAT3 THAP1 ZNF354C
